Disease: systemic lupus erythematosus
Species: Mus musculus
Database: Rat Genome Database disease ontology annotations
Description: A lupus erythematosus that is an inflammation of connective tissue marked by skin rashes, joint pain and swelling, inflammation of the kidneys and inflammation of the tissue surrounding the heart.
Identifier: DOID:9074
Synonyms: disseminated lupus erythematosus; Libman Sacks disease; lupus erythematosus disseminatus; SLE; SLEH1; SLE - systemic lupus erythematosus
Parent terms: is a connective tissue disease; is a lupus erythematosus; is a Inflammation
Child terms with annotated genes: lupus nephritis (53); Systemic Lupus Erythematosus 17 (1); Systemic Lupus Erythematosus 16 (1); Lupus Vasculitis, Central Nervous System (4); C1q Deficiency (3); Systemic Lupus Erythematosus 18 (1)
Evidence codes: IAGP association of genotype and phenotype; IDA direct assay; IEP expression pattern; IMP mutant phenotype; ISO sequence orthology

Genes annotated directly (166):
- Ace: ISO from GAD PMID:15118671
- Acp5: ISO from ClinVar PMID:21217752
- Adamts13: ISO PMID:12935979
- Adipoq: IMP PMID:19109165
- Ager: ISO PMID:22513366
- Agtr2: IEP PMID:21900645
- Anxa3: ISO from CTD PMID:22446963
- Apoa1 (apolipoprotein A-I): severity, ISO PMID:20131231 | treatment, IDA PMID:20482780
- Aspm: ISO from ClinVar PMID:19028728
- Bank1: ISO from CTD PMID:18204447 | susceptibility, ISO PMID:18204447
- Blk: ISO from ClinVar PMID:18204098; ISO PMID:19180478; ISO from CTD PMID:19838193
- Bltp3a: ISO from CTD PMID:19838195
- C1qa: IAGP from MouseDO; ISO from CTD PMID:8840296
- C2: ISO PMID:6409476
- C3: severity, ISO PMID:7510492
- C3ar1: IEP PMID:17544263
- C4a: ISO PMID:17503323
- C4b: IAGP from MouseDO; ISO PMID:17503323
- C5ar1: IEP PMID:17544263
- Ca1: ISO PMID:12806141
- Ca2: ISO PMID:12806141
- Card11: ISO from ClinVar PMID:28492532
- Cast: ISO PMID:12367559
- Cat: ISO from CTD PMID:27497885
- Ccl2 (C-C motif chemokine ligand 2): susceptibility, ISO PMID:20414371
- Ccl4 (C-C motif chemokine ligand 4): disease progression, ISO PMID:16924394
- Ccr3: severity, ISO PMID:21180278
- Ccr5: ISO PMID:21180278
- Cd226: ISO from CTD PMID:26808113
- Cd4: treatment, IMP PMID:7914411
- Cd40: ISO PMID:23256180 | susceptibility, ISO PMID:21914625
- Cd40lg: IAGP from MouseDO; IMP PMID:9036998; ISO PMID:20726330; 1 more
- Cd46: severity, ISO PMID:22247341
- Cd80 (CD80 antigen): ISO PMID:20653937
- Cfb: ISO from CTD PMID:19838195
- Cfh: susceptibility, ISO PMID:21637784
- Chaf1a (chromatin assembly factor 1, subunit A): ISO PMID:24836587
- Chek2 (checkpoint kinase 2): ISO from ClinVar PMID:15492928
- Ciita: ISO PMID:15897313 | resistance, ISO PMID:17693604
- Clec16a: ISO from CTD PMID:19838195
- Clu: ISO PMID:10090169; ISO from CTD PMID:15304052
- Cr2: IEP PMID:9233655; ISO from CTD; ISO from ClinVar PMID:17576681 | susceptibility, ISO from OMIM
- Crp: ISO from CTD PMID:17718048; ISO PMID:8261665 | disease progression, ISO PMID:17014014 | treatment, ISO PMID:8261665
- Csf1 (colony stimulating factor 1 (macrophage)): IMP PMID:15383612
- Csk: ISO from CTD PMID:23042117
- Ctla4 (cytotoxic T-lymphocyte-associated protein 4): ISO PMID:18185908; ISO from ClinVar PMID:25741868 | disease progression, IMP PMID:19966213
- Cx3cr1: severity, ISO PMID:21180278
- Cxcr2: severity, ISO PMID:14596426
- Cyp1a1: ISO PMID:10599336; ISO PMID:14611903 | susceptibility, ISO PMID:19561157
- Ddx3x: ISO from ClinVar PMID:25741868
- Def6: IAGP from MouseDO; ISO from CTD PMID:26808113
- Dnase1: IAGP from MouseDO; ISO from CTD; ISO from ClinVar PMID:10835632 | susceptibility, ISO from OMIM
- Dnase1l3: ISO from CTD PMID:22019780; ISO from ClinVar PMID:25741868
- Dnase2a: ISO from ClinVar
- Dnmt1: ISO PMID:21595664
- Eln: ISO PMID:12643515
- Eng: ISO from ClinVar PMID:17576681
- Epor: ISO PMID:23151030
- Esr2: IDA PMID:17336162; ISO PMID:17874259; ISO PMID:20627037 | susceptibility, ISO PMID:20305046; ISO PMID:20961965
- Ets1: ISO from CTD PMID:19838193
- F2: ISO PMID:20807656 | susceptibility, ISO PMID:21239755
- Fas: IAGP from MouseDO; ISO from CTD PMID:36999444; ISO PMID:7531628; 1 more | susceptibility, ISO PMID:23053964
- Fcgr2b: IAGP from MouseDO; ISO from CTD; ISO PMID:19502269; 1 more | severity, ISO PMID:26084639 | susceptibility, ISO from OMIM; ISO PMID:15153543; ISO PMID:15895258 | treatment, IMP PMID:18156625; IMP PMID:20530521
- Fcgr3: ISO PMID:21719445
- Fcgr4: ISO PMID:21370226; ISO PMID:25154742 | susceptibility, ISO PMID:18625651
- Gm53191: ISO from ClinVar PMID:16845398
- Gstm1 (glutathione S-transferase, mu 1): susceptibility, ISO PMID:20226777
- H2-Aa (histocompatibility 2, class II antigen A, alpha): ISO from CTD PMID:11436868
- H2-Ab1: ISO PMID:18552411; ISO PMID:21658414 | susceptibility, ISO PMID:12651073
- H2-Eb1: ISO from CTD PMID:11436868; ISO PMID:20191587; ISO PMID:21658414 | susceptibility, ISO PMID:12651073
- Hspa1a: ISO PMID:20498198
- Hspa1l: ISO PMID:20498198
- Hspd1: ISO PMID:8255671
- Ifih1: IAGP from MouseDO; ISO from CTD PMID:19838195
- Ifng: IEP PMID:29925830; ISO PMID:22660635; ISO PMID:22759859
- Ikzf1: ISO from CTD PMID:19838193
- Il10: ISO PMID:12486603; ISO from CTD PMID:19838195
- Il12b: ISO from CTD PMID:19838195
- Il13: ISO PMID:12051401
- Il17a: ISO PMID:20493423; ISO PMID:22660635
- Il1b: ISO PMID:15470475; ISO PMID:22660635
- Il1rn (interleukin 1 receptor antagonist): ISO PMID:17176440; ISO PMID:20805419
- Il2: ISO PMID:6421522
- Il21 (interleukin 21): ISO from CTD PMID:17911475 | susceptibility, ISO PMID:23236436
- Il21r: IMP PMID:19164519; IMP PMID:20424514; ISO from CTD PMID:17911475; 1 more
- Il23r: ISO PMID:21110900
- Il4: ISO from CTD PMID:18158872
- Il5: ISO PMID:23054011
- Il6: ISO from CTD PMID:18158872
- Irak4: ISO from CTD PMID:28003376
- Irf5: ISO from CTD PMID:18204446; ISO from ClinVar PMID:25741868 | susceptibility, ISO from OMIM
- Irf8: susceptibility, ISO PMID:27021335
- Itgam: ISO from CTD PMID:18204446
- Jak2: IMP PMID:21880982
- Jazf1: ISO from CTD PMID:19838195
- Klkb1: susceptibility, ISO PMID:19307730
- Ldlr: ISO PMID:19811272
- Mbl2: ISO PMID:21510992 | susceptibility, ISO PMID:11561111
- Mefv: ISO from ClinVar PMID:10090880
- Mir146: IEP PMID:22660635; ISO PMID:22660635
- Mir196a-2: ISO from CTD PMID:27816459
- Mir23b: IEP PMID:22660635; ISO PMID:22660635 | treatment, IMP PMID:22660635
- Mki67: ISO PMID:21693493
- Mmd (monocyte to macrophage differentiation-associated): ISO PMID:31684818
- Mmp1a: ISO PMID:9972954
- Mmp1b: ISO PMID:9972954
- mt-Atp6: ISO PMID:18708297
- Nat2 (N-acetyltransferase 2 (arylamine N-acetyltransferase)): susceptibility, ISO PMID:10599336
- Ncf1: ISO from CTD PMID:28135245
- Nod2: ISO PMID:21886831 | susceptibility, ISO PMID:16642031
- Nos2: IEP PMID:22011580
- P2ry12: ISO from CTD PMID:15304052; ISO PMID:15304052
- Parp1: IDA PMID:17182544
- Pcnx3: ISO from CTD PMID:26808113
- Pdcd1: IAGP from MouseDO; ISO PMID:17228327; ISO PMID:19116915
- Pgf: ISO PMID:19276301
- Phrf1: ISO from CTD PMID:18204446
- Pik3cg: IMP PMID:16365454
- Ppp2r2b: ISO PMID:21746932
- Prdm1: IAGP from MouseDO; ISO from CTD PMID:19838195
- Prf1: severity, ISO PMID:21906646
- Prl: ISO from CTD PMID:14870917
- Ptgs2: ISO from CTD PMID:17761345
- Ptpn22: ISO PMID:17092257; ISO from CTD PMID:18204446; ISO PMID:23076337 | susceptibility, ISO PMID:18981062; ISO PMID:23950893
- Pxk: ISO from CTD PMID:18204446
- Rasgrp1: IAGP from MouseDO; ISO from CTD PMID:26808113
- Rasgrp3: ISO from CTD PMID:19838193
- Retn: ISO PMID:21885493
- Rpl12: ISO PMID:11161982
- Rpl14: ISO PMID:12051391
- Sell: ISO PMID:20512127
- Sftpd: ISO PMID:19833760
- Sh2b3: ISO from CTD PMID:19838195
- Slc11a1 (solute carrier family 11 (proton-coupled divalent metal ion transporters), member 1): ISO PMID:21233146
- Slc15a4: ISO from CTD PMID:19838193
- Snrnp70: IDA PMID:10940910; ISO PMID:22454191
- Snrpc: ISO PMID:8647956
- Snrpd1: severity, IDA PMID:12571858
- Snrpd2: ISO PMID:11823543
- Snrpd3: ISO PMID:17640359
- Socs1: IMP PMID:14499118; ISO from ClinVar
- Sod2: ISO PMID:14611903
- Stat4: IMP PMID:22798666; ISO from OMIM; ISO from CTD PMID:18204446; 5 more | onset, ISO PMID:23049788 | treatment, IDA PMID:16920939
- Syngr1 (synaptogyrin 1): ISO from CTD PMID:26808113
- Tab2 (TGF-beta activated kinase 1/MAP3K7 binding protein 2): ISO PMID:22660635
- Tab3 (TGF-beta activated kinase 1/MAP3K7 binding protein 3): ISO PMID:22660635
- Tap2 (transporter 2, ATP-binding cassette, sub-family B (MDR/TAP)): susceptibility, ISO PMID:12634240
- Tcf7: ISO from CTD PMID:26808113
- Tert: ISO from CTD PMID:26808113
- Tfpi: ISO PMID:11709459
- Thbd: ISO PMID:18484695
- Tlr4 (toll-like receptor 4): IMP PMID:19841185
- Tlr5: ISO from CTD; ISO from ClinVar PMID:25741868 | susceptibility, ISO from OMIM
- Tlr7: IAGP from MouseDO; ISO from ClinVar PMID:38324161
- Tlr9 (toll-like receptor 9): IEP PMID:21592581 | severity, IMP PMID:16973389 | susceptibility, ISO PMID:19130296
- Tnf: ISO PMID:11607787; ISO from ClinVar PMID:12759288; ISO PMID:15642275; 1 more
- Tnfaip3: ISO from CTD PMID:19165918
- Tnfrsf1a: severity, ISO PMID:8393677
- Tnfrsf1b: severity, ISO PMID:8393677
- Tnfsf4: ISO from CTD PMID:18059267
- Tnip1: ISO from CTD PMID:19838193
- Trex1 (three prime repair exonuclease 1): ISO from ClinVar PMID:16845398; ISO from CTD PMID:17660818 | susceptibility, ISO from OMIM
- Unc93b1: IAGP from MouseDO; ISO from ClinVar PMID:38780621
- Vcam1: severity, ISO PMID:18693542
- Vim: ISO PMID:3780056
- Ywhab: ISO from GAD PMID:15118671

Genes annotated directly: IAGP from MouseDO (22):
Cdkn1a, Ep300, Gadd45a, Ikzf3, Inpp5d, Jak1, Junb, Lbr, Lyn, Man2a1, Mims2, Mta2, Pld4, Polb, Pparg, Ptprc, Rassf5, Rc3h1, Ro60, Rxra, Tnfrsf13b, Traf3ip2

Shown not to apply (8):
- Crp : no association, ISO PMID:20039408
- Tap2 : no association, ISO PMID:9014588
- Fcgr2b : no association, ISO PMID:26084639
- Dnmt1 : no association, ISO PMID:18194272
- Ciita : no association, ISO PMID:17711409
- Ccl2 : no association, ISO PMID:11844145
- Tap1 (transporter 1, ATP-binding cassette, sub-family B (MDR/TAP)): no association, ISO PMID:9014588
- Tnfrsf1b : no association, ISO PMID:11607787

Further genes annotated to more specific terms (23):
Apoc3, C1qb, C1qc, Ccl3, Ccr1, Col1a1, Egf, Il18, Ina, Mir125a, Mmp2, Mmp9, Mpo, Mtor, Muc20, Nr3c1, Otub1, Selp, Serping1, Snrpe, Stat1, Stat6, Tnfrsf11b
